prostate cancer (part 1 of 2)
Mus musculus, Rat Genome Database disease ontology annotations

A male reproductive organ cancer that is located in the prostate.

Identifier: DOID:10283
Synonyms: cancer of prostate; cancer of the prostate; malignant tumor of prostate; malignant tumor of the prostate; prostate cancers; prostatic cancer
Parent terms: is a male reproductive organ cancer; is a Prostatic Neoplasms
Child terms with annotated genes: prostate carcinoma (146); Prostate Cancer, Somatic (5); Prostate Cancer/Brain Cancer Susceptibility (1); Familial Prostate Cancer (620)
Further genes annotated only to more specific terms: 657
Evidence codes: IAGP association of genotype and phenotype; IMP mutant phenotype; ISO sequence orthology

Genes annotated directly (614):
- Abca3: ISO from ClinVar; ISO from ClinVar PMID:23265383
- Abcc4: ISO from ClinVar; ISO from ClinVar PMID:23265383
- Abcc6 (ATP-binding cassette, sub-family C member 6): ISO from ClinVar PMID:10954200
- Abce1: ISO from ClinVar; ISO from ClinVar PMID:23265383
- Abcf3: ISO from ClinVar; ISO from ClinVar PMID:23265383
- Abcg4: ISO from ClinVar; ISO from ClinVar PMID:23265383
- Acp3: IAGP from MouseDO; ISO PMID:16024648 | disease progression, ISO PMID:17991541
- Acrv1: ISO from ClinVar PMID:23265383
- Acsl3: disease progression, ISO PMID:27270436 | treatment, ISO PMID:27270436
- Adamts3: ISO from ClinVar; ISO from ClinVar PMID:23265383
- Adat1: ISO from ClinVar; ISO from ClinVar PMID:23265383
- Adrm1: ISO from ClinVar; ISO from ClinVar PMID:23265383
- Adsl (adenylosuccinate lyase): severity, ISO PMID:3690833
- Afp: ISO PMID:17932343
- Agap2: ISO PMID:19176382
- Agbl4: ISO from ClinVar PMID:23265383
- Ager: ISO PMID:15666359
- Agpat2: ISO from ClinVar; ISO from ClinVar PMID:23265383
- Aifm1: ISO from ClinVar PMID:23265383
- Akap1: ISO from ClinVar; ISO from ClinVar PMID:23265383
- Akr1c18: ISO from ClinVar; ISO from ClinVar PMID:23265383 | disease progression, ISO PMID:24571686
- Akt1: severity, ISO PMID:21430300
- Akt2 (Akt serine/threonine kinase 2): ISO PMID:22815832
- Akt3: severity, ISO PMID:22546513
- Aldh5a1: ISO from ClinVar; ISO from ClinVar PMID:23265383
- Alox12: disease progression, ISO PMID:7624992
- Amd1: ISO PMID:30397274
- Ang: ISO PMID:11948474; ISO PMID:19276260
- Ano9: ISO from ClinVar; ISO from ClinVar PMID:23265383
- Anxa7: ISO PMID:17708571
- Ap3b1: ISO from ClinVar PMID:23265383; ISO from ClinVar PMID:28492532
- Apc: IAGP from MouseDO | disease progression, ISO PMID:16322291
- Ar: ISO from ClinVar PMID:10571951; ISO PMID:12394768; ISO PMID:18158066 | treatment, ISO PMID:17049844
- Arap3: ISO from ClinVar; ISO from ClinVar PMID:23265383
- Arhgap20: ISO from ClinVar; ISO from ClinVar PMID:23265383
- Arhgef15: ISO from ClinVar PMID:23265383; ISO from ClinVar PMID:28492532
- Arhgef25: ISO from ClinVar; ISO from ClinVar PMID:23265383
- Armc12: ISO from ClinVar; ISO from ClinVar PMID:23265383
- Arpp21: ISO from ClinVar; ISO from ClinVar PMID:23265383
- Asic2 (acid-sensing ion channel 2): ISO from ClinVar; ISO from ClinVar PMID:23265383
- Asprv1: ISO from ClinVar; ISO from ClinVar PMID:23265383
- Atf3: disease progression, IMP PMID:26522727; ISO PMID:26522727 | treatment, ISO PMID:26944919
- Atg13: ISO from ClinVar; ISO from ClinVar PMID:23265383
- Atm: ISO from ClinVar PMID:10397742
- Atp1a1: ISO from ClinVar; ISO from ClinVar PMID:23265383
- Atp2b4: ISO from ClinVar; ISO from ClinVar PMID:23265383
- Atp6v0a1: ISO from ClinVar; ISO from ClinVar PMID:23265383
- Azgp1: ISO PMID:11309332
- B3galt1: ISO from ClinVar PMID:23265383
- Bag1: ISO PMID:17503439
- Bax (BCL2-associated X protein): ISO PMID:17575222; ISO PMID:18444130
- Bcl2: ISO PMID:16984224; ISO PMID:18084610 | disease progression, ISO PMID:17850375
- Bend5: ISO from ClinVar PMID:23265383
- Bglap: ISO PMID:12565780
- Bicral: ISO from ClinVar; ISO from ClinVar PMID:23265383
- Bik: ISO PMID:14633680
- Birc5: ISO PMID:17804712 | severity, ISO PMID:18336887
- Bltp2: ISO from ClinVar; ISO from ClinVar PMID:23265383
- Bmp2: disease progression, ISO PMID:15042598 | susceptibility, ISO PMID:17656261
- Bmp6: ISO PMID:18072288
- Bmp7: ISO PMID:15861517 | susceptibility, ISO PMID:17656261
- Brca1: ISO PMID:17384678 | severity, ISO PMID:18182994
- Brca2: ISO from OMIM; ISO from ClinVar PMID:10874312; ISO PMID:16273225; 1 more | disease progression, ISO PMID:18182994
- Brf2: ISO from ClinVar PMID:23265383; ISO from ClinVar PMID:25741868
- Btbd16: ISO from ClinVar; ISO from ClinVar PMID:23265383
- C3ar1: ISO from ClinVar; ISO from ClinVar PMID:23265383
- Cacna1d: ISO from ClinVar; ISO from ClinVar PMID:23265383
- Cadm1 (cell adhesion molecule 1): ISO PMID:12079507
- Cadm3: ISO from ClinVar; ISO from ClinVar PMID:23265383
- Cadps: ISO from ClinVar; ISO from ClinVar PMID:23265383
- Camk2n1: ISO PMID:25003983 | disease progression, ISO PMID:31762801
- Cand1: ISO from ClinVar; ISO from ClinVar PMID:23265383
- Capn6: ISO from ClinVar; ISO from ClinVar PMID:23265383
- Cask: ISO from ClinVar PMID:23265383
- Casp1: ISO PMID:11221855
- Casp3: ISO PMID:18253123
- Casr: ISO from ClinVar PMID:28492532
- Cav1: ISO PMID:11170154; ISO PMID:14506154 | disease progression, ISO PMID:15948133
- Cbx1: ISO PMID:18436254
- Cbx3: ISO PMID:18436254
- Cbx5: ISO PMID:18436254
- Cbx7: ISO from ClinVar; ISO from ClinVar PMID:23265383
- Cby1: ISO from ClinVar; ISO from ClinVar PMID:23265383
- Ccdc171: ISO from ClinVar; ISO from ClinVar PMID:23265383
- Ccna1: disease progression, ISO PMID:18612129
- Ccnb1: ISO PMID:18006855
- Ccnd1: ISO PMID:17908994
- Ccnd2: ISO PMID:17016690 | disease progression, ISO PMID:16322291
- Ccnd3: disease progression, ISO PMID:18317945
- Cd244a: ISO from ClinVar; ISO from ClinVar PMID:23265383
- Cd2ap (CD2-associated protein): ISO from ClinVar PMID:28492532
- Cd44: disease progression, ISO PMID:17998819
- Cd55: ISO PMID:16533428; ISO PMID:18288643
- Cd82: disease progression, ISO PMID:12497033
- Cdc25a: ISO PMID:18974148
- Cdc25b: ISO PMID:12569365
- Cdc25c: ISO PMID:12896904; ISO PMID:16000564; ISO PMID:16140946; 1 more
- Cdh1: ISO from ClinVar PMID:11747475; ISO PMID:18183597 | disease progression, ISO PMID:18056176 | susceptibility, ISO PMID:17656222
- Cdh13: disease progression, ISO PMID:18387661
- Cdh3: ISO from ClinVar PMID:23265383; ISO from ClinVar PMID:28492532
- Cdk13: ISO PMID:33390186
- Cdk2: ISO PMID:16648554
- Cdk4: ISO PMID:16648554
- Cdkn1a: ISO PMID:18237448
- Cdkn2a: ISO PMID:16483154 | disease progression, ISO PMID:16799475
- Cdkn2aip: ISO from ClinVar; ISO from ClinVar PMID:23265383
- Cdkn2b: disease progression, ISO PMID:16799475
- Cers3: ISO from ClinVar; ISO from ClinVar PMID:23265383
- Cfap43: ISO from ClinVar; ISO from ClinVar PMID:23265383
- Cfap65: ISO from ClinVar; ISO from ClinVar PMID:23265383
- Chac1: ISO from ClinVar; ISO from ClinVar PMID:23265383
- Chaf1b (chromatin assembly factor 1, subunit B): ISO from ClinVar; ISO from ClinVar PMID:23265383 | disease progression, ISO PMID:19309489
- Chd1: ISO PMID:22179824
- Chek1: ISO from ClinVar PMID:23265383
- Chek2: ISO from OMIM; ISO from ClinVar PMID:10617473; ISO PMID:12533788; 1 more | susceptibility, ISO PMID:17085682
- Chga: susceptibility, ISO PMID:20663522
- Chgb: ISO from ClinVar; ISO from ClinVar PMID:23265383
- Chuk: ISO PMID:26435478
- Ckap5: ISO from ClinVar; ISO from ClinVar PMID:23265383
- Clptm1l: ISO from ClinVar; ISO from ClinVar PMID:23265383
- Cntfr: ISO from ClinVar; ISO from ClinVar PMID:23265383
- Cog1: ISO from ClinVar; ISO from ClinVar PMID:23265383
- Col1a1: ISO from ClinVar PMID:17206620
- Col5a1: ISO from ClinVar; ISO from ClinVar PMID:23265383
- Comt: disease progression, ISO PMID:16126332 | susceptibility, ISO PMID:16492910
- Cops6: ISO from ClinVar; ISO from ClinVar PMID:23265383
- Corin: ISO from ClinVar; ISO from ClinVar PMID:23265383
- Cpa6: ISO from ClinVar PMID:23265383
- Cpsf7: ISO from ClinVar; ISO from ClinVar PMID:23265383
- Crtc3: ISO from ClinVar PMID:23265383
- Crx: ISO from ClinVar; ISO from ClinVar PMID:23265383
- Csmd2: ISO from ClinVar; ISO from ClinVar PMID:23265383
- Ctnna1 (catenin alpha 1): disease progression, ISO PMID:16334164; ISO PMID:17639504
- Ctnnb1: IAGP from MouseDO; ISO from ClinVar PMID:23265383; ISO PMID:27067790
- Ctse (cathepsin E): ISO from ClinVar; ISO from ClinVar PMID:23265383
- Cxcl12: ameliorates, ISO PMID:30537000
- Cxcr4: ameliorates, ISO PMID:30537000
- Cyp17a1: ISO PMID:18645193
- Cyp1a1: ISO PMID:12949934
- Cysltr1: ISO from ClinVar; ISO from ClinVar PMID:23265383
- D630003M21Rik (RIKEN cDNA D630003M21 gene): ISO from ClinVar; ISO from ClinVar PMID:23265383
- Dab2ip: treatment, ISO PMID:25015118
- Daxx: disease progression, ISO PMID:23642739
- Dchs2: ISO from ClinVar; ISO from ClinVar PMID:23265383
- Deaf1: ISO from ClinVar PMID:23265383; ISO from ClinVar PMID:28492532
- Dgat2l6: ISO from ClinVar; ISO from ClinVar PMID:23265383
- Dhx29: ISO from ClinVar PMID:23265383
- Dicer1 (dicer 1, ribonuclease type III): ISO from ClinVar PMID:25741868
- Dlat: ISO from ClinVar; ISO from ClinVar PMID:23265383
- Dll1: ISO from ClinVar; ISO from ClinVar PMID:23265383
- Dnah3: ISO from ClinVar; ISO from ClinVar PMID:23265383
- Dnah8: ISO from ClinVar; ISO from ClinVar PMID:23265383
- Dnah9: ISO from ClinVar; ISO from ClinVar PMID:23265383
- Dnajc6 (DnaJ heat shock protein family (Hsp40) member C6): ISO from ClinVar PMID:22563501
- Dnmt1: disease progression, ISO PMID:24038143
- Dph7: ISO from ClinVar; ISO from ClinVar PMID:23265383
- Dppa4: ISO from ClinVar; ISO from ClinVar PMID:23265383
- Dpyd (dihydropyrimidine dehydrogenase): ISO from ClinVar; ISO from ClinVar PMID:23265383
- Dscaml1 (DS cell adhesion molecule like 1): ISO from ClinVar; ISO from ClinVar PMID:23265383
- Dusp1: disease progression, ISO PMID:9010448
- Dym: ISO from ClinVar; ISO from ClinVar PMID:23265383
- E2f3: ISO PMID:17701752; ISO PMID:25017995 | disease progression, ISO PMID:15184867
- E2f5: ISO PMID:33390186
- Eaf2: ISO PMID:12907652
- Eef2: ISO PMID:24589652
- Efcab6: ISO from ClinVar; ISO from ClinVar PMID:23265383
- Egfr: ISO PMID:18467313
- Eif3h (eukaryotic translation initiation factor 3, subunit H): ISO PMID:10362802 | disease progression, ISO PMID:11733359
- Eif4g3: ISO from ClinVar; ISO from ClinVar PMID:23265383
- Eng: severity, ISO PMID:23262399
- Eno2: ISO PMID:15239127
- Enox1: ISO from ClinVar; ISO from ClinVar PMID:23265383
- Enpp7: ISO from ClinVar; ISO from ClinVar PMID:23265383
- Entpd3: ISO from ClinVar PMID:23265383
- Entrep1: ISO from ClinVar; ISO from ClinVar PMID:23265383
- Ep300: disease progression, ISO PMID:14633682
- Ephb1: susceptibility, ISO PMID:21603658
- Erbb2: ISO from ClinVar; ISO PMID:16771730; ISO from ClinVar PMID:23265383
- Erbb3: ISO from ClinVar; ISO from ClinVar PMID:23265383 | disease progression, ISO PMID:17532856
- Erbb4: ISO PMID:17922460
- Erbin: ISO from ClinVar; ISO from ClinVar PMID:23265383
- Ercc2: susceptibility, ISO PMID:17695467; ISO PMID:24649009
- Esr1 (estrogen receptor 1 (alpha)): disease progression, ISO PMID:17908481 | severity, ISO PMID:17922863 | susceptibility, ISO PMID:18006911
- Esr2: susceptibility, ISO PMID:17932344
- Exoc2: ISO from ClinVar PMID:23265383
- Eya1: ISO from ClinVar; ISO from ClinVar PMID:23265383
- Ezh2: severity, ISO PMID:17134822
- F2: ISO from ClinVar; ISO from ClinVar PMID:23265383
- F5: ISO from ClinVar; ISO from ClinVar PMID:23265383
- Fabp5: ISO PMID:16489065
- Fam13c (family with sequence similarity 13, member C): ISO from ClinVar; ISO from ClinVar PMID:23265383
- Fas: disease progression, ISO PMID:17667965 | severity, ISO PMID:18237448
- Faxc: ISO from ClinVar; ISO from ClinVar PMID:23265383
- Fbh1 (F-box DNA helicase 1): ISO from ClinVar; ISO from ClinVar PMID:23265383
- Fbn2: ISO from ClinVar; ISO from ClinVar PMID:23265383
- Fgd1: ISO PMID:19141649
- Fgd2: ISO from ClinVar; ISO from ClinVar PMID:23265383
- Fgf7: ISO PMID:9285567
- Fgfr1: disease progression, ISO PMID:24027026
- Fgfr2 (fibroblast growth factor receptor 2): ISO PMID:9285567 | disease progression, ISO PMID:12111699
- Fgfr4: disease progression, ISO PMID:15448004
- Fhit: ISO PMID:11839671; ISO PMID:15705877; ISO PMID:17548701
- Flt3: ISO PMID:14977818
- Foxo1: disease progression, ISO PMID:18336616
- Foxo3: ISO PMID:18336616
- Fpr1: ISO from ClinVar; ISO from ClinVar PMID:23265383
- Frem2 (Fras1 related extracellular matrix protein 2): ISO from ClinVar; ISO from ClinVar PMID:23265383
- Gabrb2: ISO from ClinVar PMID:23265383
- Gabrg1: ISO from ClinVar; ISO from ClinVar PMID:23265383
- Gapdhs: ISO from ClinVar PMID:23265383
- Gdf10: ISO from ClinVar; ISO from ClinVar PMID:23265383
- Gen1: ISO from ClinVar PMID:25741868
- Gfra3: ISO from ClinVar; ISO from ClinVar PMID:23265383
- Gli1 (GLI-Kruppel family member GLI1): ISO from ClinVar; ISO from ClinVar PMID:23265383
- Gm15283: ISO from ClinVar PMID:23265383
- Gngt1: ISO from ClinVar; ISO from ClinVar PMID:23265383
- Gnpat: ISO from ClinVar; ISO from ClinVar PMID:23265383
- Golm1: ISO PMID:29181846
- Gphn: ISO from ClinVar PMID:23265383
- Gpr26: ISO from ClinVar; ISO from ClinVar PMID:23265383
- Gpr55: ISO from ClinVar; ISO from ClinVar PMID:23265383
- Gpr82: ISO from ClinVar PMID:23265383
- Grb2: disease progression, ISO PMID:28930697 | treatment, ISO PMID:17372910
- Grin1: ISO from ClinVar; ISO from ClinVar PMID:23265383
- Grm8: ISO from ClinVar; ISO from ClinVar PMID:23265383
- Grp: ISO PMID:30146822
- Grwd1: ISO from ClinVar; ISO from ClinVar PMID:23265383
- Gstm1: ISO PMID:12949934
- Gstp1: ISO PMID:9111193 | susceptibility, ISO PMID:17067754
- Gstt1: susceptibility, ISO PMID:17572208
- Gusb: ISO from ClinVar; ISO from ClinVar PMID:23265383
- H2-Eb1: susceptibility, ISO PMID:10672954
- Hc: ISO from ClinVar; ISO from ClinVar PMID:23265383
- Hebp2: ISO from ClinVar; ISO from ClinVar PMID:23265383
- Hhipl1: ISO from ClinVar; ISO from ClinVar PMID:23265383
- Hif1a: ISO PMID:19106642; ISO from ClinVar PMID:23265383
- Hipk4: ISO from ClinVar; ISO from ClinVar PMID:23265383
- Hira: ISO from ClinVar; ISO from ClinVar PMID:23265383
- Hlf: ISO from ClinVar; ISO from ClinVar PMID:23265383
- Hmcn1: ISO from ClinVar; ISO from ClinVar PMID:23265383
- Hnrnpk: ISO PMID:19401687
- Hoxb13: ISO PMID:15583692; ISO from ClinVar PMID:17576681
- Hps3: ISO from ClinVar; ISO from ClinVar PMID:23265383
- Htr2c: ISO from ClinVar; ISO from ClinVar PMID:23265383
- Htr5a: ISO from ClinVar PMID:23265383
- Htra2: ISO PMID:17207090
- Icam1: ISO PMID:19536890
- Ifih1: ISO from ClinVar; ISO from ClinVar PMID:23265383
- Ift43: ISO from ClinVar; ISO from ClinVar PMID:23265383
- Igf1r: disease progression, ISO PMID:28972962
- Igf2r: ISO from ClinVar; ISO from ClinVar PMID:23265383
- Igfbp3: ISO PMID:17724372 | severity, ISO PMID:17668637
- Ikbkb: ISO PMID:26435478
- Il16: ISO PMID:18264096
- Il33: ISO from ClinVar; ISO from ClinVar PMID:23265383
- Ilk: disease progression, ISO PMID:15704679; ISO PMID:18336616
- Impg2: ISO from ClinVar PMID:23265383; ISO from ClinVar PMID:25741868
- Ing4: ISO from ClinVar; ISO from ClinVar PMID:23265383
- Inha: ISO PMID:9506758
- Inmt: ISO from ClinVar PMID:23265383
- Ins2: disease progression, ISO PMID:27599544
- Ints3: ISO from ClinVar; ISO from ClinVar PMID:23265383
- Ints8: ISO from ClinVar; ISO from ClinVar PMID:23265383
- Irgq: ISO from ClinVar; ISO from ClinVar PMID:23265383
- Itgad: ISO from ClinVar; ISO from ClinVar PMID:23265383
- Itgb6: ISO from ClinVar; ISO from ClinVar PMID:23265383
- Itpripl1: ISO from ClinVar; ISO from ClinVar PMID:23265383
- Jak1: severity, ISO PMID:29121062
- Jup: ISO PMID:15781623 | severity, ISO PMID:10206308
- Kat7: ISO from ClinVar; ISO from ClinVar PMID:23265383
- Katnal2: ISO from ClinVar PMID:23265383
- Kcnf1: ISO from ClinVar; ISO from ClinVar PMID:23265383
- Kcnj1: ISO from ClinVar; ISO from ClinVar PMID:23265383
- Kcnj4: ISO from ClinVar; ISO from ClinVar PMID:23265383
- Kcnn3 (potassium intermediate/small conductance calcium-activated channel, subfamily N, member 3): ISO from ClinVar; ISO from ClinVar PMID:23265383
- Kcnq3: ISO from ClinVar; ISO from ClinVar PMID:23265383
- Kcnq5: ISO from ClinVar PMID:23265383; ISO from ClinVar PMID:28492532
- Kdm3a: ISO PMID:20127736; ISO PMID:22120715
- Kdm4a: ISO PMID:22120715
- Kdm4b: ISO PMID:22120715
- Kdm4c: severity, ISO PMID:20127736
- Kdm5a: ISO PMID:24200674
- Kdm5b: severity, ISO PMID:18048344
- Kdm6a: ISO from ClinVar; ISO from ClinVar PMID:23265383; ISO PMID:24200674
- Kdr: ISO from ClinVar; ISO from ClinVar PMID:23265383
- Kif12: ISO from ClinVar; ISO from ClinVar PMID:23265383
- Kif16b: ISO from ClinVar; ISO from ClinVar PMID:23265383
- Kif5a: ISO from ClinVar PMID:23265383; ISO PMID:23265383; ISO from ClinVar PMID:28492532
- Klf6: ISO from OMIM; ISO PMID:11752579
- Klhl20: ISO from ClinVar; ISO from ClinVar PMID:23265383
- Klk10: susceptibility, ISO PMID:11920956
- Klk13 (kallikrein related-peptidase 13): ISO PMID:12970725
- Klk4 (kallikrein related-peptidase 4 (prostase, enamel matrix, prostate)): ISO PMID:12370833; ISO PMID:17545602
- Klk6: ISO PMID:12970725
- Kmt2a: ISO PMID:24200674
- Kmt2b: ISO PMID:24200674
- Kmt2c: ISO PMID:24200674
- Kmt2d: ISO PMID:24200674
- Kmt2e: ISO PMID:24200674
- Kmt5a: ISO from ClinVar; ISO from ClinVar PMID:23265383
- Krt1: ISO from ClinVar; ISO from ClinVar PMID:23265383
- Krt33a: ISO from ClinVar; ISO from ClinVar PMID:23265383
- Krt9: ISO from ClinVar; ISO from ClinVar PMID:23265383
- Lama5: ISO from ClinVar; ISO from ClinVar PMID:23265383
- Lef1: ISO PMID:27067790
- Lig4: treatment, ISO PMID:16638864
- Lman1l: ISO from ClinVar; ISO from ClinVar PMID:23265383
- LOC108021852: ISO from ClinVar PMID:23265383
- Lonp2: ISO from ClinVar; ISO from ClinVar PMID:23265383
- Lrp1b: ISO from ClinVar; ISO from ClinVar PMID:23265383
- Lrp6: ISO from ClinVar; ISO from ClinVar PMID:23265383
- Lrpap1: ISO from ClinVar; ISO from ClinVar PMID:23265383
- Lrrc37 (leucine rich repeat containing 37): ISO from ClinVar; ISO from ClinVar PMID:23265383
- Lztr1: ISO from ClinVar PMID:24362817
- Macf1: ISO from ClinVar; ISO from ClinVar PMID:23265383
- Mad1l1: ISO from OMIM
- Magi2: ISO from ClinVar; ISO from ClinVar PMID:23265383
- Mamdc2 (MAM domain containing 2): ISO from ClinVar; ISO from ClinVar PMID:23265383
- Maml1: ISO from ClinVar; ISO from ClinVar PMID:23265383
- Map2k5: ISO PMID:12618764
- Map2k7: ISO PMID:32601196
- Map3k7: ISO PMID:17785553
- Mapk10: ISO from ClinVar; ISO from ClinVar PMID:23265383
- Mapk7: ISO PMID:18071319
- Mapt: ISO from ClinVar; ISO from ClinVar PMID:23265383
- Mdp1: ISO from ClinVar PMID:23265383
- Med1: ISO from ClinVar; ISO from ClinVar PMID:23265383
- Mir126a: ISO PMID:26677064
- Mir152: disease progression, ISO PMID:29723452
- Mir155: severity, ISO PMID:29630104
- Mir20a: ISO PMID:27650539
- Mir615: ISO PMID:29471894 | ameliorates, ISO PMID:29471894
- Mmp13: disease progression, ISO PMID:15517230
- Mmp15: disease progression, ISO PMID:15928670
- Mmp2: disease progression, ISO PMID:18329693
- Mmp7: ISO PMID:15894268
- Mrpl46: ISO from ClinVar; ISO from ClinVar PMID:23265383
- Msh2: disease progression, ISO PMID:16217293
- Msh6: ISO from ClinVar PMID:25741868
- Msr1: susceptibility, ISO PMID:17903305
- mt-Nd1: ISO from ClinVar PMID:25741868
- Mthfr (methylenetetrahydrofolate reductase): ISO from ClinVar; ISO from ClinVar PMID:23265383
- Mtor (mechanistic target of rapamycin kinase): treatment, ISO PMID:23094058
- Muc1: severity, ISO PMID:16475027
- Muc17: ISO from ClinVar; ISO from ClinVar PMID:23265383
- Muc6 (mucin 6, gastric): ISO from ClinVar; ISO from ClinVar PMID:23265383
- Mx1: susceptibility, ISO PMID:23438650
- Mxi1: ISO from ClinVar; ISO from OMIM; ISO PMID:7773287
